Organism: Homo sapiens
Source: Harmonizome dataset GO Biological Process Annotations 2015
Set type: biological process

Genes (11):
ACACA, ACACB, ACOT7, COASY, DCAKD, PANK1, PANK2, PANK3, PANK4, PPCDC, PPCS

Gene list: coenzyme a biosynthetic process
The chemical reactions and pathways resulting in the formation of coenzyme A, 3'-phosphoadenosine-(5')diphospho(4')pantatheine, an acyl carrier in many acylation and acyl-transfer reactions in which the intermediate is a thiol ester. (Gene Ontology, GO_0015937)
Link: http://amigo.geneontology.org/amigo/term/GO:0015937
